Organism: Homo sapiens
Source: Harmonizome dataset GeneRIF Biological Term Annotations
Set type: biological term
Association: gene-biological term associations from literature-supported statements describing functions of genes
Measurement: association by literature curation

Genes (151):
AARS1, ABCD1, ADAM22, ADCY5, AGRN, ALPL, ANK3, APOE, APP, ATF3, ATL1, ATL3, ATP1A3, BACE1, BAG3, BDNF, BMPR2, C5, CACNA1A, CADM4, CAPN1, CAPN2, CASP6, CNTN2, COX6A1,
CSF1R, CXCL8, DCTN1, DIAPH1, DISC1, DNM2, DOCK3, DPYSL2, EEA1, EPHA4, FUS, GAN, GARS1, GBA2, GDAP1, GFAP, GHRH, GHRL, GJC2, GNAI2, HADHB, HAP1, HARS1, HCRT, HINT1,
HLA-DRB1, HMBS, HSPA8, HSPB1, HSPB3, HSPB8, HSPD1, HTT, ID2, IL16, ITGA6, JUN, KCNQ3, KIF21A, KIF5A, L1CAM, LIMK1, LMNA, LRFN2, LRRC4C, LRSAM1, MADD, MAP2, MAPK8IP3, MAPT,
METRN, MFN2, MMP8, MPZ, MT-ATP6, MTRFR, MYH10, NCAM1, NECTIN1, NEDD4, NEFH, NEFL, NEUROG2, NF2, NFASC, NGF, NGFR, NMNAT1, NTF3, P2RX7, P2RY1, P2RY13, PAX6, PEX10, PLA2G6,
PLP1, PLS3, PMP22, PNPLA6, POLG, PREP, PREX1, PRNP, PTEN, PTK2, RAB3GAP2, RGMA, RHOA, RTN3, RTN4, RTN4R, SCN8A, SCN9A, SEMA3A, SEMA4D, SERPINF1, SIRT1, SLIT2, SMN1, SMURF1,
SNCA, SOD1, SPAST, ST6GALNAC4, STXBP5L, TARDBP, TBCB, TDP1, TGFB1, TNF, TNFRSF1A, TNFSF13B, TP53, TRAK1, TRAK2, TRPM4, TRPV4, TSC1, TSC2, TTR, UNC5B, USP47, VAPB, VIM, VRK1,
WASF1

Gene set: axonal
